Gene list: pex26
Species: Homo sapiens
Database: Harmonizome dataset GeneRIF Biological Term Annotations
Description: peroxisomal biogenesis factor 26. This gene belongs to the peroxin-26 gene family. It is probably required for protein import into peroxisomes. It anchors PEX1 and PEX6 to peroxisome membranes, possibly to form heteromeric AAA ATPase complexes required for the import of proteins into peroxisomes. Defects in this gene are the cause of peroxisome biogenesis disorder complementation group 8 (PBD-CG8). PBD refers to a group of peroxisomal disorders arising from a failure of protein import into the peroxisomal membrane or matrix. The PBD group is comprised of four disorders: Zellweger syndrome (ZWS), neonatal adrenoleukodystrophy (NALD), infantile Refsum disease (IRD), and classical rhizomelic chondrodysplasia punctata (RCDP). Alternatively spliced transcript variants have been identified for this gene. [provided by RefSeq, Dec 2010] (NCBI Entrez Gene Database, 55670)
Set type: biological term
Association: gene-biological term associations from literature-supported statements describing functions of genes
Measurement: association by literature curation

Genes (3):
PEX19, PEX26, GET3
